Factor: Bmi1 (Bmi1 proto-oncogene, polycomb ring finger)
Organism: Mus musculus
Source: ChIP-Atlas target genes
Method: ChIP-seq peaks within 1 kb of the transcription start site, averaged over public experiments; at most 1,000 genes are listed

Genes ranked by mean peak score (1000):
Tlx2, Nr5a1, Dmbx1, Asmt, Pfdn4, Cyp24a1, Prdm14, Rps29, Fam90a1b, Apoo, Sspn, Oasl1, Fndc3c1, Alx3, Alx1, Shisa3, Tal1, Evx1, Prdm6, Wrap73, Lhx8, Neurod2, Tlx3, Dmrt1, Aldh1a2,
Cux1, Gjc1, Foxi3, Ralyl, Hnf1b, Eml6, Vsx2, Ikzf3, Tcf24, Runx3, Nkx3-2, Barhl1, Gfi1, Mecom, Ebf1, Zfhx4, Gpr176, Olig3, Frat1, Sp6, Cgas, Hoxc12, Wipf1, Nhlh2, Cnpy1,
Gldc, Npas3, Eomes, Runx2, Mmp25, Cacnb4, Nnat, Sfmbt2, Chn1, Sptbn2, Slc30a3, Naaa, Tfap2c, Pax6, Tmem163, Shox2, Slitrk5, Trim36, Zfp521, Osr2, Lingo4, Gata6, Greb1l, Hoxa3, Gata2,
Nr5a2, Cpm, Hoxc11, Cpeb3, Otx1, Rbpms2, Nkx2-1, Lhx4, Pura, Rimklb, Fam171b, Shc3, Satb2, Vmn2r4, Popdc1, Cbx2, Dmrt2, Barhl2, Sall1, Nkx2-6, Gnal, Slc6a20a, Pitx2, Phox2b, En1,
Raet1e, Raet1a, Ppm1h, Nfil3, Skor1, Gabra2, Rsrc1, Adamts8, Arpp21, Foxd1, Armc8, Hecw2, Cdc14b, Ripk4, Cbln2, Npm2, Otx2, Sim1, Zfp536, Nr2f1, H60b, Rftn2, Hoxd8, Hoxb8, Pde7b,
Dmrt3, Esr1, Nptx2, Dmrta2, Hoxa11, Slc6a5, Hoxa10, Hoxb3, Prelid3a, Mnx1, Rasgrf1, Six6, Foxg1, Snf8, Osr1, Gpc5, Csmd3, Lmo2, Lhx5, Elavl2, Slc2a13, Ube2q2, Cfap65, Trib2, Ap1s2,
Ncam2, Ptger4, Spata18, Sox10, Brinp3, Flt4, Fev, Ern1, Cacna1a, Podxl, Celf2, Tbx3, Acvr1c, Trim7, Eml1, Tbx20, Tbx15, Pcdh17, Zdhhc17, Pdzrn4, Grid2, Nrn1, Nova1, Foxd2, Cdc42bpa,
Tll1, Prdm1, Lmx1a, Map6, Lhx6, Dennd5b, Twist1, Cdh6, Edn1, Shroom3, Lepr, Entrep2, Gm21083, Mlkl, Prdm8, Zfp618, Dsp, Dact2, Wnt1, Filip1l, Bmi1, Zswim5, Foxp2, Kctd16, Adra1a,
Limch1, Six4, Fgf12, Atp7b, Alg11, Zeb2, Pax7, Hoxa9, Runx1, Tbx21, Oxt, Arid3b, Thsd7a, Slc1a2, Pax5, Ccdc184, Wif1, Kit, Adcy4, Vax1, H2-Q8, H2-Q6, Slc9a2, Myo1d, Dnajc6,
Tbx18, Foxd3, Erich5, Ripply2, Sgip1, Kazald1, Sirt1, Dlc1, Jhy, Bhlhe41, Hoxb9, Zfp423, Kcnj8, Tdrd7, Fign, Hivep3, Flt1, Tmem266, Trank1, Trp73, Tnfaip6, Wdr20, Klf14, Msrb3, Mnat1,
Anks1b, Foxq1, Crebzf, Adam22, Dok6, H3f4, Rab30, Ddx43, Ebf2, S1pr1, Nkx2-9, Tox, Hey2, Ccdc194, Nkx1-2, Slc4a10, Nr2e1, Rai2, Malt1, Hoxb5, Hlf, E030030I06Rik, Tas2r134, Slc16a6, Pappa,
Cdx1, Hoxb4, Gm3667, Sfmbt1, Ppfia2, Lrrc7, Sfrp1, Sec31b, Tfap2e, Zfp608, Retreg1, Msx3, Slc35d3, Lgi1, Ppp1r13b, Pcgf5, Hoxb6, Commd3, Phf24, Chrna5, Sgcb, Zc3h12c, Cdkn2a, Slc9a3, Ythdc2,
Prok2, Pkp2, Igf2, Socs2, Tbr1, Hlx, Ggact, Irf8, Rbp4, Lcp1, Lrrc63, Spag6, Slc6a4, Nccrp1, Tmem267, Rundc3b, Fgf15, Trpa1, Mtmr7, Lrrtm3, Fndc3a, Mal, Slc18a3, Pparg, Bambi,
Vgll2, Bcar3, Cdkn2b, Lonrf2, Foxc1, Hapln1, Vwa3b, Golm1, Tfap2b, Fam169a, Dlx6, Zc3h13, Esrrg, Tm2d2, Adam9, Sv2b, Zar1, Acot3, Magel2, Eci3, Sypl2, Tbx2, Misp3, Foxa1, Pdgfra,
Isl2, Htra4, Zfp663, Onecut3, Acp1, Tbx1, Mkrn1, D430041D05Rik, Slc6a15, Cxcl12, Mllt3, Cdh13, Ifna7, Nr3c2, H2-Q9, H2-Q7, En2, Lhx9, Man1a, Asns, Ccno, Slc5a8, Hoxd4, Snx25, Slain1,
Eya1, Egr3, Itpr1, Ikzf1, Itgb5, Fbll1, Scn9a, Dcc, Tlcd4, Six1, Csrnp3, Bmal1, Shroom1, Sel1l3, Kcna4, Pigz, Tc2n, Tbx4, Rictor, Rbm11, Zfp800, Nav2, Rgs7bp, Nos2, Kbtbd8,
Pou4f1, Spata13, Nrxn3, Map6d1, Snx1, Ciao2a, LTO1, Cd38, Fgf9, Tifa, Tdrp, Kcnh3, Emp1, Peg12, Rnf125, Eif4e3, Sphk1, Pcgf2, Edaradd, Agtr1a, Slc27a2, Fermt1, Cenpv, AI661453, Bcl2,
Sbspon, Mpped2, Lrriq1, Gsc2, Zic1, Zdbf2, Nanos1, Mtus2, Cimap1b, Neto1, Eya4, Pvalb, Mef2c, Drgx, Lrrtm4, Tspan33, Tlx1, Rspo3, Matk, Smim43, Lims1, Cacna1d, Smad6, Slc16a14, Hoxc9,
H2-M5, Elapor1, Tbx22, Dhrs3, Arsg, Sulf1, Rgs6, Nkain3, C2cd4a, Fezf2, Bnc1, Pde4dip, Cerkl, Ttc14, Fam171a1, Stx3, Dmap1, Maml3, Slc12a6, Gipc2, Tekt3, Npy5r, Nrg1, Nkapl, Gjb2,
Ahnak, Gpr85, F3, Tfap2a, Coch, Prdm12, Npy, Dock3, Lpar1, Rspo2, Krt222, Htra2, Hcrtr2, H2bc27, Sly, Gm20931, Scn8a, Arhgap31, Galnt3, Stau2, Gse1, Brinp2, Lactb2, Ptprr, Entpd1,
Rab28, Itga5, Snph, Lrrc9, Slc41a2, Rps20, Brk1, Pard6b, Dlx1, Rad51ap2, Dnajc24, Pierce2, Ccpg1, Syt12, Dlk1, Hoxa7, Atf6, Sall4, Rhoj, Obi1, Lzts1, Glrx2, Gatm, Ets1, Clstn2,
Nfatc2, Foxp1, Zc2hc1a, Rcor1, Ptprn, Arsb, Phlda2, Lhx2, Penk, Sowahd, Nars1, Fam107a, Prrx1, Pik3c3, Gcgr, Ca4, Ralgps2, Fkbp9, Scn1a, Pls1, Tgif1, Rfx4, Tspan12, Sem1, Hmx3,
Cep85l, Sgcz, Kcnh8, Cdkl2, Bcan, Sox17, Pth1r, Pcolce2, Mlf1, Foxc2, Sccpdh, Esrrb, Ooep, Pbdc1, C1ql3, Neurog1, Fbxl7, Lipg, Irak3, Dnah11, Myt1l, E130308A19Rik, Vps26a, Wnt9a, Thrb,
Gstt2, Prex1, Nkd1, Sema3a, Tlr2, Stk32b, Adgrl3, Grik2, Dlx3, Gm13290, Gm13289, Gm13288, Gm13285, Papolg, Tuba4a, Hoxd13, Gata5, Cfap276, Sqor, Bche, Rtn4rl2, Cgnl1, Dpy19l2, Irf5, Crhr1,
Pgpep1l, Hand2, Fgfr4, Ntng1, Igf1, Slc26a7, Hhex, H2-T7, Gad1, Srfbp1, Snx9, Esr2, Cfap206, Stx11, Mc4r, Hoatz, Gfi1b, Olah, Mapk3, Cbln1, Vwa2, Nptx1, Tmem243, Zfp563, Slc7a8,
Barx2, Chrm2, Alk, Lysmd3, Cldn7, Zfp64, Itga9, Cripto, Vwc2, Chst9, Epha3, Egf, Kcnh1, Ltbp4, Gm13276, Myo5c, Zfta, Mbip, Fgf4, Tmem108, Pex5l, Vwc2l, Meiob, Ankrd34b, Rsbn1l,
Gm13287, Gm13275, Tmem242, Mxi1, Arhgap29, Acsf3, Gpat3, Cldn3, Wnt3, St3gal6, Ssbp1, Lsm14b, Pi4k2b, Metap1d, Fgf5, Pdx1, Spata1, Pik3c2g, Isl1, Gng5, Evx2, Ccdc126, Actr5, Hoxd9, Tac1,
Ica1l, Zfp804b, Atcay, Ikzf5, D930020B18Rik, Acadsb, Nefl, Rttn, Ppp3cc, Crtc3, Fst, Ndnf, Ggnbp2, Cped1, Trim71, Ntm, Gsto2, Plcg2, Arhgef7, St8sia4, Zfp105, Snx13, Sgo1, BC107364, Trmt9b,
Tmem200a, Tcf21, Pwwp3b, Prune2, Pdzph1, Syt9, Plcl2, Fbxo43, Eif3m, Atp5mj, Igfbp5, Zup1, Shoc1, Frzb, Pals2, Cds1, Rfx2, Gm266, Pcsk5, Zyg11a, Jpt1, Dlx2, Col19a1, Slc26a8, Pou2f2,
Acp3, Slitrk1, Palld, Snx10, Slc25a21, Rprml, Adamts15, Rbfox1, Them4, Fam241a, 2810459M11Rik, Zfp202, Mtrnr2l7, Wdr31, Tfcp2l1, Npy1r, Sec22b, Pde4b, Mme, Gm3752, Dlgap1, Scn4b, Cacng6, Sertad4, Ocln,
Gpx8, Meig1, Gsx1, Mkx, Dpyd, Usp29, Slc26a4, Rad54l2, Peg3, Ldlrap1, Hopx, Xkr7, Stxbp6, Klhl20, B3gnt5, Heatr1, Gpr68, Epha7, Btbd10, Cacna2d3, Boc, Atxn7l1, Stx18, Scg3, Klhl12,
Tpk1, Syk, Hilpda, Gnai1, Agk, Tspan13, Tle1, Htr1b, Unc5c, Psmf1, Kif1a, Cflar, Calca, B4galnt2, Gja3, Galr2, Cyyr1, Zmynd11, T, Slc6a2, Gas2l2, Atp2b1, Tpd52l1, Rhbg, Or1e29,
Map7, Foxl2, Abca6, Slc26a3, Kcnt2, Cd14, Rbms1, Lsm6, Klf4, Serinc1, Prss12, Ldlrad4, Adam7, Slc38a1, Lratd2, Kcna7, Islr, Vip, Tma16, Rpl38, Prokr2, Ddx52, Ciz1, As3mt, Arid3c,
Tmem47, Steap1, Ifnlr1, Bod1l, Tmtc1, Sidt1, Rab11fip5, Foxe3, Cpped1, Angpt1, Pfkfb3, Nmbr, Gng4, Evi5, Eapp, Cr2, Cdk6, Dmrta1, 5730455P16Rik, Hivep1, Alkal2, Olfm3, Ifnz, Gp5, Prkch,
Mcoln2, Gnb4, C9orf72, Spx, Glis1, Fzd1, Fhl2, Cdc20b, Prkacb, Pax3, Or2y1, Gbx1, Cyp2s1, Cpe, Vsig10, Timmdc1, Rab38, Pcdha2, Mpzl3, Magohb, Lrguk, Larp4b, Dpy19l4, Dmgdh, Cep126,
Celf4, Atxn7l3b, Zbtb8b, Cldn23, Zbtb8a, Spata22, Ovol1, Dclk2, Mcub, Fndc4, Crybg1, Col4a2, Col4a1, Bmpr1b, Nyap2, Fam169b, Bdnf, Tram1, Rcan2, Npm1, Apobec1, Acan, Sall2, Etnk2, Baz2b,
Avpr1a, Tspyl4, Lef1, Gm13272, Fam167a, Fam110c, Tbc1d19, Stox2, Slc36a4, Sash1, Popdc3, Pcdhac1, Lrrc8d, Khdrbs3, Kcnk2, Frem3, Dkk2, Bltp3b, Nap1l3, Mical3, Lrat, Cntn4, C1ql2, Bcl6b, Abi3bp,
Ifngr1, Sytl2, Snai2, Ndn, Gm13279, Gm13278, Fndc11, Fn1, Epc2, Fam227b, Dtwd1, Adcyap1r1, Rc3h1, Rab3c, Nkx2-2, Tfpi2, Susd5, Pcsk2, Moxd1, Lpar3, Gpr45, Champ1, Ankrd60, Pth2r, Nrip1,
Npr3, Gfra3, Cnnm1, Atp10d, Smagp, Ptgis, Pcdhgc3, Herc3, Gk, Chd3, Cfc1, Amigo1, Zfp819, Zfp157, Slc1a1, Rwdd2a, Pgm3, Pdlim3, Meox1, Hoxa2, Filip1, Dab2, Ap3b2, Ap1ar, Tmem91,
Plekhg3, Mycn, Hsd17b11, Ubl7, Rybp, Pde8a, Lemd1, Fgd4, Dgkb, C3ar1, Tpm1, Rnf113a2, Hoxd10, Anxa2r1, Pak5, Gucy1a2, Fam133b, Atp8b1, Alpk1, Tcf15, Myf6, Map3k5, Utp6, Lbx1, Gm2237
